TRAPPC2 (Homo sapiens): relations recorded in curated interaction databases

TRAPPC2 interacts with ABRA (IntAct/BioGRID) [PMID 23414517]; ACTR2 (BioGRID) [PMID 35271311]; ACTR3 (BioGRID) [PMID 35271311]; APPL1 (BioGRID) [PMID 35271311]; ARL1 (BioGRID) [PMID 35271311]; ARPC1A (BioGRID) [PMID 35271311]; ARPC2 (BioGRID) [PMID 35271311]; BAIAP2 (BioGRID) [PMID 35271311]; BCL2L14 (IntAct/BioGRID) [PMID 26186194, 28514442, 33961781]; BDH2 (BioGRID) [PMID 33961781]; CABS1 (IntAct/BioGRID) [PMID 26186194, 28514442, 33961781]; CAD (DIP) [PMID 11805826]; CAMSAP3 (BioGRID) [PMID 35271311]; CGA (BioGRID) [PMID 33961781]; CLASP1 (BioGRID) [PMID 35271311]; CLIC1 (BioGRID/HPRD) [PMID 12681486]; CLIC2 (BioGRID/HPRD) [PMID 12681486]; CMTM8 (BioGRID) [PMID 33961781]; CRYAB (IntAct/BioGRID) [PMID 26186194, 28514442, 33961781]; CSTL1 (BioGRID) [PMID 33961781]; DAPK1 (IntAct/BioGRID) [PMID 29513927]; DNASE2B (IntAct/BioGRID) [PMID 26186194, 28514442, 33961781]; EIF3C (IntAct/BioGRID) [PMID 23414517]; ELAVL1 (BioGRID) [PMID 19322201]; ENO1 (IntAct/BioGRID) [PMID 11134351, 23414517].
TRAPPC2 interacts with ENO3 (IntAct/BioGRID) [PMID 23414517]; EPS15L1 (IntAct/BioGRID) [PMID 25416956, 32296183]; FASN (DIP) [PMID 11805826]; GAB2 (BioGRID) [PMID 33961781]; GLB1 (IntAct/BioGRID) [PMID 28514442, 33961781]; HLA-E (IntAct/BioGRID) [PMID 23414517]; INCA1 (IntAct/BioGRID) [PMID 32296183]; ISCA1 (BioGRID) [PMID 33961781]; JOSD2 (IntAct/BioGRID) [PMID 19615732, 26186194, 28514442, 32296183, 33961781]; KANK4 (IntAct/BioGRID) [PMID 28514442, 33961781]; KCTD1 (IntAct/BioGRID) [PMID 25416956, 32296183]; KLC2 (BioGRID) [PMID 35271311]; LSM3 (IntAct/BioGRID) [PMID 32296183, 33961781]; MARF1 (BioGRID) [PMID 35271311]; MARK2 (BioGRID) [PMID 35271311]; MARK3 (BioGRID) [PMID 35271311]; MAX (BIND) [PMID 12808131]; MBD3L1 (IntAct/BioGRID) [PMID 32296183]; MBL2 (BioGRID) [PMID 20498720]; MFHAS1 (IntAct/BioGRID) [PMID 29513927]; NICN1 (IntAct/BioGRID) [PMID 32296183]; NME4 (IntAct/BioGRID) [PMID 32296183]; NR5A1 (BioGRID) [PMID 20498720]; OPRL1 (BioGRID) [PMID 33961781]; PAPOLA (BioGRID) [PMID 33961781].
TRAPPC2 interacts with PCDH20 (IntAct/BioGRID) [PMID 28514442, 33961781]; PITX1 (BioGRID) [PMID 20498720]; PRMT2 (IntAct/BioGRID) [PMID 26186194, 28514442, 33961781]; PYGM (IntAct/BioGRID) [PMID 23414517]; RAB3IP (IntAct) [PMID 21273506]; RAB43 (BioGRID) [PMID 33961781]; RAB7A (BioGRID) [PMID 34432599]; RAF1 (BioGRID) [PMID 35271311]; RAP2A (BioGRID) [PMID 33961781]; REPS1 (IntAct/BioGRID) [PMID 23414517]; RNF19B (IntAct/BioGRID) [PMID 28514442, 33961781]; RUFY4 (BioGRID) [PMID 33961781]; SART1 (BioGRID) [PMID 33961781]; SLC18A2 (BioGRID) [PMID 33961781]; SLC25A35 (IntAct/BioGRID) [PMID 32296183]; SNAPC5 (IntAct/BioGRID) [PMID 32296183]; STMN4 (IntAct/BioGRID) [PMID 28514442, 33961781]; TBC1D14 (IntAct/BioGRID) [PMID 28514442, 33961781]; TEPSIN (IntAct/BioGRID) [PMID 32296183]; TESMIN (BioGRID) [PMID 33961781]; TMPRSS11B (IntAct/BioGRID) [PMID 28514442, 33961781]; TRAPPC1 (IntAct/DIP/BioGRID) [PMID 11805826, 28514442, 33961781, 35271311]; TRAPPC10 (IntAct/DIP/BioGRID) [PMID 11805826, 21273506, 21525244, 28514442, 33961781, 35271311]; TRAPPC11 (IntAct/DIP/BioGRID) [PMID 11805826, 21525244, 28514442, 33961781, 35271311]; TRAPPC12 (IntAct/DIP/BioGRID) [PMID 11805826, 21525244, 26186194, 28514442, 33961781, 35271311].
TRAPPC2 interacts with TRAPPC13 (IntAct/DIP/BioGRID) [PMID 11805826, 28514442, 33961781, 35271311]; TRAPPC14 (IntAct/BioGRID) [PMID 28514442, 33961781]; TRAPPC2L (IntAct/BioGRID) [PMID 28514442, 33961781, 35271311]; TRAPPC3 (IntAct/DIP/BioGRID/HPRD) [PMID 11805826, 18930054, 21273506, 21525244, 21827752, 28514442 and 3 more]; TRAPPC3L (BioGRID) [PMID 21525244]; TRAPPC4 (IntAct/DIP/BioGRID) [PMID 11805826, 21273506, 21525244, 28514442, 33961781, 35271311]; TRAPPC5 (IntAct/BioGRID) [PMID 21525244, 28514442, 32296183, 33961781, 35271311]; TRAPPC6A (IntAct/DIP/BioGRID/HPRD) [PMID 11805826, 18930054, 21525244, 28514442, 33961781]; TRAPPC6B (IntAct/BioGRID/HPRD) [PMID 18930054, 21525244, 28514442, 33961781, 35271311]; TRAPPC8 (IntAct/DIP/BioGRID) [PMID 11805826, 21525244, 28514442, 33961781, 35271311]; TRAPPC9 (IntAct/BioGRID/HPRD) [PMID 18930054, 21273506, 21525244, 28514442, 33961781, 35271311]; TRIM42 (IntAct) [PMID 25416956]; TRMT61B (IntAct/BioGRID) [PMID 28514442, 33961781]; TUBB4B (BioGRID) [PMID 33961781]; UBB (BioGRID) [PMID 33961781]; UQCC2 (IntAct/BioGRID) [PMID 32296183]; YWHAB (BioGRID) [PMID 35271311]; YWHAE (BioGRID) [PMID 35271311]; YWHAG (BioGRID) [PMID 35271311]; YWHAH (BioGRID) [PMID 35271311]; YWHAQ (BioGRID) [PMID 35271311]; YWHAZ (BioGRID) [PMID 35271311]; ZBED1 (IntAct/BioGRID) [PMID 16189514, 28514442, 32296183, 33961781]; ZBTB38 (IntAct/BioGRID) [PMID 23414517]; ZNF438 (IntAct/BioGRID) [PMID 32296183].
TRAPPC2 interacts with ZNF655 (IntAct/BioGRID) [PMID 32296183]; ZRANB1 (IntAct/BioGRID) [PMID 32296183].
TRAPPC2 is in a complex with TRAPPC1 (IntAct/CORUM) [PMID 14681455, 21525244, 24917561, 27066478]; TRAPPC10 (IntAct/CORUM) [PMID 14681455, 21525244, 24917561, 27066478]; TRAPPC11 (IntAct/CORUM) [PMID 14681455, 21525244, 24917561, 27066478]; TRAPPC12 (IntAct/CORUM) [PMID 14681455, 21525244, 24917561, 27066478]; TRAPPC13 (IntAct) [PMID 14681455, 24917561, 27066478]; TRAPPC2L (IntAct/CORUM) [PMID 14681455, 21525244, 24917561, 27066478]; TRAPPC3 (IntAct/CORUM) [PMID 14681455, 21525244, 24917561, 27066478]; TRAPPC3L (CORUM) [PMID 21525244]; TRAPPC4 (IntAct/CORUM) [PMID 14681455, 21525244, 24917561, 27066478]; TRAPPC5 (IntAct/CORUM) [PMID 14681455, 21525244, 24917561, 27066478]; TRAPPC6A (IntAct/CORUM) [PMID 14681455, 21525244, 24917561, 27066478]; TRAPPC6B (IntAct/CORUM) [PMID 14681455, 21525244, 24917561, 27066478]; TRAPPC8 (IntAct/CORUM) [PMID 14681455, 21525244, 24917561, 27066478]; TRAPPC9 (IntAct/CORUM) [PMID 14681455, 21525244, 24917561, 27066478].